# Sepsis

Organism: Homo sapiens
Source: Enrichr library PheWeb 2019
Set type: genes mapped to variants associated with a trait
Resource: http://pheweb.sph.umich.edu/

Genes (28):
CFAP144P1, PRKG2, KIAA1614, PRKAR1B, TXNDC2, TMSB4X, ZNF274, LGMN, COIL, CDH10, IGF2BP1, VPS41, SHH, INTS7, STXBP1, COX6A1P2, PSG6, RCAN1, COL5A1, PRKN, PIM1, POU5F1B, SLC25A23, SULF2, FLJ45079,
AMY1C, SMOX, ZCCHC8
